# voriconazole

Organism: Homo sapiens
Source: DrugCentral

Targets (4):
- CYP2C19 (cytochrome P450 family 2 subfamily C member 19): pIC50 4.82; enzyme
- CYP2C9 (cytochrome P450 family 2 subfamily C member 9): pIC50 4.85; enzyme
- CYP3A4 (cytochrome P450 family 3 subfamily A member 4): pIC50 4.89; enzyme
- CYP46A1 (cytochrome P450 family 46 subfamily A member 1): pKi 7.96; enzyme
